# COPI-independent Golgi-to-ER retrograde traffic

Organism: Rattus norvegicus
Source: Reactome, Enrichment Map gene sets
Note: members projected from human orthologs

Genes (34):
Actr10 Actr1a Agpat3 Bicd1 Bicd2 Capza1 Capza2 Capza3 Capzb Dctn1 Dctn2 Dctn3l1 Dctn4 Dctn5 Dctn6 Dync1h1 Dync1i1 Dync1i2 Dync1li1 Dync1li2 Dynll1 Dynll2 Galnt1 Galnt2 Pafah1b1
Pafah1b2 Pafah1b3 Pla2g4a Pla2g6 Rab18 Rab3gap1 Rab3gap2 Rab6a Rab6b

Identifier: R-RNO-6811436.1
